microRNA set: C-C chemokine receptor activity (GO:0016493)
Species: Homo sapiens
Database: miEAA, GO Annotations indirect mature

microRNAs (153):
hsa-let-7a-5p, hsa-miR-106a-3p, hsa-miR-122-5p, hsa-miR-1225-3p, hsa-miR-1233-3p, hsa-miR-1237-3p, hsa-miR-1245a, hsa-miR-1247-3p, hsa-miR-1248, hsa-miR-1266-5p, hsa-miR-127-5p, hsa-miR-1285-3p, hsa-miR-1289, hsa-miR-129-5p, hsa-miR-1307-3p, hsa-miR-130a-3p, hsa-miR-130b-3p, hsa-miR-143-3p, hsa-miR-150-3p, hsa-miR-150-5p, hsa-miR-181d-3p, hsa-miR-183-5p, hsa-miR-196a-3p, hsa-miR-199a-5p, hsa-miR-203a-3p,
hsa-miR-204-5p, hsa-miR-21-5p, hsa-miR-211-5p, hsa-miR-2276-5p, hsa-miR-26b-5p, hsa-miR-301a-3p, hsa-miR-301b-3p, hsa-miR-302b-5p, hsa-miR-302d-5p, hsa-miR-3121-3p, hsa-miR-3124-3p, hsa-miR-3135b, hsa-miR-3148, hsa-miR-3182, hsa-miR-3183, hsa-miR-3187-5p, hsa-miR-3197, hsa-miR-3198, hsa-miR-335-5p, hsa-miR-34b-3p, hsa-miR-3614-5p, hsa-miR-3652, hsa-miR-3655, hsa-miR-3664-3p, hsa-miR-3666,
hsa-miR-3928-5p, hsa-miR-3929, hsa-miR-3940-3p, hsa-miR-4252, hsa-miR-4287, hsa-miR-4294, hsa-miR-4295, hsa-miR-4309, hsa-miR-4315, hsa-miR-4430, hsa-miR-4432, hsa-miR-4433a-3p, hsa-miR-4469, hsa-miR-4478, hsa-miR-4518, hsa-miR-451b, hsa-miR-4534, hsa-miR-4537, hsa-miR-4539, hsa-miR-454-3p, hsa-miR-4635, hsa-miR-4638-5p, hsa-miR-4649-3p, hsa-miR-4668-3p, hsa-miR-4685-3p,
hsa-miR-4695-3p, hsa-miR-4695-5p, hsa-miR-4696, hsa-miR-4708-5p, hsa-miR-4722-5p, hsa-miR-4723-3p, hsa-miR-4746-3p, hsa-miR-4749-3p, hsa-miR-4768-3p, hsa-miR-4770, hsa-miR-4790-5p, hsa-miR-4793-3p, hsa-miR-485-5p, hsa-miR-5008-3p, hsa-miR-500b-3p, hsa-miR-504-3p, hsa-miR-508-5p, hsa-miR-510-3p, hsa-miR-510-5p, hsa-miR-512-5p, hsa-miR-5189-5p, hsa-miR-518a-3p, hsa-miR-5193, hsa-miR-5197-5p, hsa-miR-526b-5p,
hsa-miR-548ac, hsa-miR-548bb-3p, hsa-miR-548c-3p, hsa-miR-548d-3p, hsa-miR-548h-3p, hsa-miR-548z, hsa-miR-5579-3p, hsa-miR-564, hsa-miR-5690, hsa-miR-580-3p, hsa-miR-6088, hsa-miR-612, hsa-miR-640, hsa-miR-642a-5p, hsa-miR-6500-3p, hsa-miR-6501-3p, hsa-miR-6512-3p, hsa-miR-6514-5p, hsa-miR-660-3p, hsa-miR-661, hsa-miR-665, hsa-miR-6720-5p, hsa-miR-6737-3p, hsa-miR-6769b-3p, hsa-miR-6787-3p,
hsa-miR-6800-3p, hsa-miR-6806-3p, hsa-miR-6807-5p, hsa-miR-6812-3p, hsa-miR-6817-3p, hsa-miR-6832-3p, hsa-miR-6845-3p, hsa-miR-6849-3p, hsa-miR-6860, hsa-miR-6867-3p, hsa-miR-6868-3p, hsa-miR-6873-3p, hsa-miR-6879-3p, hsa-miR-6884-5p, hsa-miR-6889-3p, hsa-miR-6892-3p, hsa-miR-7110-3p, hsa-miR-7113-3p, hsa-miR-7157-3p, hsa-miR-7160-5p, hsa-miR-766-3p, hsa-miR-7703, hsa-miR-7843-3p, hsa-miR-8055, hsa-miR-8079,
hsa-miR-8082, hsa-miR-873-5p, hsa-miR-939-3p
